# regulation of long-term synaptic depression

Organism: Homo sapiens
Source: miEAA, miRPathDB GO Biological process mature

microRNAs (1):
- hsa-miR-34c-5p
